dentate gyrus, left
Homo sapiens, Harmonizome dataset Allen Brain Atlas Adult Human Brain Tissue Gene Expression Profiles

Set type: tissue
Association: gene-tissue associations by differential expression of gene across tissues
Measurement: gene expression by microarray

High expression (1641):
BRWD1, ELAVL1, ZNF354A, PCDHB5, DDX10P2, ANKDD1A, EXOC7, OVGP1, PCNX1, TNFSF4, LOC100129616, WDHD1, ZCCHC7, CHM, EP400, SHCBP1, NBPF22P, NOP56, NAT10, ZMYND8, CAMSAP2, PCDHGA1, RIOK1, FBXW12, LOC100131510,
TMA16, LOC254028, ERC2-IT1, CPO, PCDHB6, MRPL42P5, KAT6B, ZNF518B, EHBP1, HSPBAP1, BAHD1, KDM5B, FBXO25, ALDH1A2, JAG1, BTBD3, LRRC37B, KLHL20, ANKRD20A7P, FRRS1L, COP1, OGA, CUZD1, TRMT6, ASH1L,
TADA2B, MTMR1, TRIM33, MYCBP2, ICE1, PRB2, LOC100128979, CCDC149, TMEM39B, ZNF764, CEMIP2, TAS2R9, SGCG, PRRC2B, TTC28, IL27RA, TSPYL5, CNOT12, JAK2, NPHP4, ALDH8A1, ZBTB2, INTS6, STOX2, ANKRD20A3P,
ZNF26, NOL9, PLB1, NCDN, SLC47A1, DDI2, CCSAP, SUGP2, PSPC1, NMNAT3, ANKRD20A13P, SIPA1L1, MTMR12, PCDHB17P, DPY19L3, UPP2, CEBPD, RALGPS2, KCNIP2, PCDHB12, SLC4A7, USP32P1, CAPN10, CES3, IGSF10,
ERLEC1P1, LINC01554, CPEB4, TPD52, ANKRD20A8P, PLXNA4, PCNX2, MPHOSPH8, KLF3-AS1, ADRA1A, CDK17, ITGA7, SLITRK3, LOC440084, RBBP4P1, GPR85, GALNT16, PIK3CB, SPIDR, GDI1, DBN1, YWHAH-AS1, ZNF91, PCDHB8, KLHL5,
DSTYK, TMEM35A, VPS36, IL1RAP, PLEKHA2, UXS1, TRIM44, SLA, AUTS2, NDUFAF7, LOC646870, TMT1B, PPFIA2, PCDH15, LOC643923, ANKRD20A5P, NLGN4X, TBC1D31, MIPEP, SLC29A4, ZNF322, ALOX12P2, DTWD1, TCF20, RASA1,
TAF7L, ATP9A, CSNK1G1, LOC100131943, LOC100294033, ERICH3, FLRT3, SLC16A2, LINC00158, SLC12A8, CYFIP2, TANC2, LOC642929, CCDC77, BTBD9, LRRC57, TMEM130, PIK3CA, MRPS17, CNOT4, TBC1D28, LEMD3, DAPK1, ELAPOR1, ZNF510,
GRP, ERO1B, GPRIN1, SYDE2, RIOX1, NPEPL1, ZNF138, BDNF, ANKRD19P, RASA2, COL6A3, GML, PRKCI, KCNA3, PHYHIP, BAIAP2, POLR1B, CLSPN, MTR, THOC3, ATP13A3, AGFG2, ICA1L, PMS2, ACVR1,
ZNF667, ANKRD20A9P, DCAF5, PGA3, ANKRD30BP2, RAPH1, GRIA2, SAMD3, RYR2, CADPS, SLC37A3, NPTN, RAB40B, SAMTOR, ZNF706, ACVR1C, TOGARAM1, SLC27A2, STX6, ANXA11, PPP1R13B, MED27, PIWIL2, HDGFL2, FAT4,
ATF7IP2, EIF4A1, CAMK1, LINC03124, LRRC7, ANKRD11, ZNF773, MGC2889, CPT1C, KLHL2, ING5, NPY1R, ZNF831, EPS15L1, LOC100132261, RBBP5, E2F3, VPS26B, SMAD3, TBC1D26, LY86-AS1, PRB1, SSRP1, GNA14, FAM149A,
SETD3, KIAA0753, SNAPC3, RAPGEFL1, SPON1, LIMD2, DIAPH2, LINC00260, MICB, GRM7, RAB40AL, POMK, ZNF469, NAF1, VSTM2L, TMEM198, MARK2, GPR22, LUC7L, ELK1, BTNL9, ZNF18, CHST9, THUMPD1, UBE4B,
SLC68A1, CCDC144A, ZNF682, MAP3K4, EIF4E3, TRIT1, NAAA, NCAM2, CDK10, SEMA5A, PCDH20, C2CD2L, JPH1, TCAF1, ZNF286A, ABHD17C, ATP9B, DUSP11, ZMYM3, NBEA, TMEM244, PTGR1, ITGA8, MIMS2, ACER2,
DDO, THBS3, TNNT2, NEUROG2, DERL1, PHLPP2, LONRF3, VCF1, GPHN, RAB11FIP2, ZDHHC18, PCDHB2, NOPCHAP1, PPP4R4, LOC729722, RCOR1, FBXO34, MIR4435-2HG, MYH9, EPHA7, C1QL2, PHF14, CNKSR2, PROX1, SPEG,
LARS1, PACRGL, DTNB, ZNF346, MNT, MCOLN3, KSR1, VPS39, ZC3HAV1L, RIN1, KHSRP, FAM238C, DLG3, CYP2E1, MPPED2, ZC3H12B, PSRC1, RBFOX1, ADGRL1, FAM184B, BTG3, CLSTN2, ANKRD20A11P, KLF12, GABRB3,
SLIT1, PCDHB3, THOC1, CCPG1, ZNF419, NRG3, LOC79160, KCNG3, MAP10, CDH9, ANKRD20A12P, NRN1, CIBAR1P2, ZNF71, AHCTF1, ADAM20, C1QTNF9B, TRHR, ZBTB20, TUBGCP3, MEAK7, RRH, SHISA7, WNK4, RNF25,
MYCL, DRP2, GALNT8, MISO1, ATXN7L2, CSRNP2, CCDC28A, GRM2, P2RX2, RPTOR, CHRNA1, SNED1, CEACAM7, ZNF623, NCOR2, ALDH3A2, LMTK3, CHD3, PIAS1, POLN, PIP5K1A, DUSP14, CCDC47, SAFB, JPH4,
TCERG1, BMERB1, KCNA4, NIFK, IPPK, CYP2D6, RAD9A, RECK, TRMT1, ZNF615, PGAP3, CNGB1, AOC2, TBC1D8B, ZNF736, SPC25, TMCC1, RNF185, TBC1D10A, CBFA2T2, SNX13, PCDHB9, ZCCHC14, ELMOD1, FAM117A,
DSP, TBCK, FAM153B, PARP11, SEMA5B, ARID4A, MIS18BP1, RIMBP2, RPA4, CACNA1C, FAM24B, USP2, POMT1, HLCS, SLC29A4P1, ADAD2, HNRNPLL, P4HTM, HNRNPC, PRO2012, RNF217, MED13, CHFR, RHOT1, DENND2C,
THRAP3, GABRQ, NAPA, CDK20, ZBTB43, ATP2B3, SGIP1, LRTM2, BCL11B, CELF3, RFX3, NUMBL, KDM2A, ALMS1P1, PLAC8L1, RELCH, REP15, NTRK3, NIN, TBC1D1, TMEM170B, NEK10, TAS2R10, HSPA14, MLLT3,
TSPYL2, ANKRD30BL, FAM114A1, KCNT2, PCDHB13, PGBD5, CACNA1D, NPTXR, SF3B3, UBE2D1, NLGN2, ACVR2A, SLIT3, ZMYM2, FTCD, RGS7BP, AHRR, CDK9, METTL15, ATG16L1, CACNA1E, FAM86DP, GRIPAP1, OGT, NUS1,
PTER, OR5T2, NAA25, SLC9A5, PRKAA2, CENPW, ASCC3, RASGEF1A, GCNA, FH, ZNF583, LOC729603, THRA, FKTN, GTF3C4, STK17B, KHDC3L, LRRC66, YLPM1, PCDHB16, PHAF1, KLRA1P, FAM182B, PUS7, LOC100130100,
GLYR1, FKBP5, PRR14L, TBC1D22A, B4GALNT3, PGM2, MYO5B, CDK5R1, HAUS7, CCDC169, LMO2, CDHR3, RGPD4, KBTBD12, ATP8B4, ZDHHC22, ZNF254, CELSR2, TIFA, ZCCHC17, KCNC4, SLC44A5, PDYN, LINC00923, GTPBP1,
GRIA1, ZNF17, ANKRD42, LRP11, PPP1R10, GFOD1, LOC730153, ZC3H14, CLCN4, NOP58, MRTFB, PUS10, GPALPP1, PPP1R9A, C1QL4, SPHKAP, FAM153A, ST6GALNAC5, ADAM22, STRADA, SREK1IP1, CELF4, PTK2, NPTX1, ADAT2,
LCK, WDR53, USP17L8, ZNF235, C8orf44, LOC100190986, CACNA2D1, LRRTM2, SMIM1, POU5F1, AGO1, CHST5, PTGFR, IL17RA, PLPPR2, PSMA3-AS1, CHST1, RIF1, TMEM44, MAP3K2, TET3, NELL2, LSM12, ZNF35, PRKACB,
MCTS1, SDCBP, CACNA1I, SHISA9, TTC14, ETV3, PUS1, SH3YL1, KIRREL3, LOC652276, DGCR2, TMEM43, SYNGAP1, PDE8B, TRRAP, ABCB6, NBPF3, DPY19L2P4, EXOC6, ANK3, SYT7, YY1AP1, ATP8B1, CELF1, STK36,
NBPF7P, LOC285074, B3GALT1, ZNF512B, WDR17, UPF2, LINC02693, FAM182A, CSNK2A1, CAMK2B, PMS2P3, RASAL2, RPRD2, PTPRJ, ZFAND5, FILIP1, PPP3CA, GABRG2, RMDN2, LINC01590, NTF3, ZNG1A, SH3GL1, ZNF429, PABPC1L,
PARD3, SLC9A6, HTR4, EFNB3, PPP1R12B, HECW2, OR7E91P, MPP2, ATP8A1, CRYGA, ACAP2, SYNE1, C1QL3, CAMKK1, ADGRA2, FAM117B, INPP4A, RBM48, ZMYND11, NPIPA5, ZNF609, CWF19L1, EPHA6, LINGO2, PUM1,
PTPRO, SERTAD2, FLJ45513, RYBP, PCDHB7, KCNB2, IPO7, PUM3, GREB1, MANSC1, OPRD1, KSR2, LOC145837, CD99P1, ANGEL2, NPIPA3, CCDC34, ZNG1E, CCDC85A, LEFTY1, CYP4F35P, PREPL, CAVIN4, MAGEC3, LARGE1,
NCOA2, INSYN2B, PRCC, JUN, CDK5RAP1, CUL5, LAMB1, FAM193B, KAZALD1, NXNL2, ZBTB25, MATR3, CSRNP3, BCLAF1, FHL1, PCDHB11, DHX33, LOC729409, DNMT3A, LOC389834, HAUS2, PCDH8, CSMD2, TTTY13, LRP12,
CD24, ZNF445, BICDL1, PELI1, CARM1, HECTD2, USF3, ACTR3, PTH2R, SEPTIN14, CSMD3, PRDM15, SYT17, NCAM1-AS1, MIR9-3HG, MDN1, LRRFIP1, PDE4DIP, TRIM49, TAF1C, SNX32, CCDC159, TAMM41, ZNF37BP, DDX28,
MIR137HG, SPMIP3, ATP6V1H, UTP6, EHD3, NFE2L3, TMEM121B, RAB2A, ZSCAN18, KCNJ6, C11orf87, CEP112, BIN3, ZNF470, ZNF417, TBC1D32, UBE2W, ANAPC1, TDRD9, POM121B, SRSF5, GEMIN8P4, PNPLA7, ZNF7, LOC100287497,
HCG18, OR2AK2, MGAT3, CCDC138, BRD4, ALKBH8, NUCKS1, PMS2P5, ZNF577, RUNDC1, AFDN, OR10H1, INHBA, MAPK1, STRN4, PLEKHG5, PAK1IP1, VWDE, GPC4, DYRK3, PPL, PANK2, UGGT2, CCNT2, TRMT44,
ZNF224, SLC35F5, LRFN5, OR2C1, VPS37C, TTC39C, DOCK10, TNIK, MBD1, FLJ40288, SPECC1, KCTD4, DYRK1B, NHLRC1, ZMYM4, TRIM9, LOC155060, PDIA5, TEKT5, TSBP1, EDIL3, NANP, TUBA8, FLCN, AP1AR,
YPEL4, CYB5D1, BMP2, PLPPR4, LANCL2, MSL1, CHERP, FBXO11, DBF4, ZNF317, LTV1, RRP1, MYCNOS, RAB9B, LOC441455, FRMD4A, LRRC27, SEPTIN3, TPRX1, RBM33, DCLK3, DMD, UBE2R2, ZNF75A, BHLHE22,
COG1, ALMS1, PLAGL2, CACNA2D4, ITPKC, TLE1, RNPEP, ZNF534, DLEU7, RABL2A, MOCS3, CPSF7, PCDHGB2, SLC35F2, SYBU, SIRT3, PRB4, TMEM200A, R3HDM4, MAP3K7, DCP1B, RGPD1, AFF4, ADD2, ZNF354B,
MTA3, FMNL3, LRRN2, NOVA2, NR3C2, PAQR3, RABL2B, FBXO45, PBX4, MYO5BP2, DDX4, EIF4A1P6, ARID1B, SAYSD1, RAP2B, LHFPL4, ANKRD26, ANKS1B, ZNF607, PWAR5, GTF2H1, DIS3L2, DACH2, PPM1E, CSMD1,
ARGLU1, ARID3B, NAPG, FBXO10, HRK, TYW1, NALF1, PLG, RRP9, FOXD4L3, CLIP4, SLC36A2, LATS1, UBP1, EIF2B3, ERLIN1, YY1P2, VPS37B, ZC3H8, GP1BB, SORL1, NLGN1, MAN1C1, OR1F1, NPTX2,
GRB2, SUSD4, ARL17B, FSIP1, FAM76A, SORT1, CCDC171, SVOP, PEX13, YTHDF1, GABPB1-AS1, C6orf118, BRAF, XPO7, USP36, PLAU, C10orf67, CAMK1D, HSFY1, COL25A1, KRTAP17-1, PTPN13, CSTF2, LPAR3, NOL10,
TMOD4, ARHGAP44, SIN3B, ILDR2, KIAA0930, CCNK, SLFN11, GALNT18, L3MBTL1, ADCY9, NEXMIF, KCNE3, RFLNB, LOC644450, TNR, ADRA1B, SLC35F3, TGFA, MEX3B, TTC3, B4GALNT1, SCAF4, LIMCH1, DNA2, ARHGEF28,
SBF1P1, BTAF1, INSYN1, HDAC1, PABIR2, ZNF407, ARMCX2, ZNF461, SAXO2, KCNH1, DOCK3, NLRP3, SMAD9, MTHFD1, SEC14L2, ARHGEF9, INE1, UBE2E2, ZMYM6, FJX1, DDX55, DCAF16, THNSL1, TTC21A, GMDS,
ZAN, RAPGEF2, NRP2, NCLN, SIPA1L3, HNRNPL, TSHZ2, SMN2, RPN2, NME5, MYCN, ERC2, MYLK3, CEP89, HYDIN, LOC100289058, PIANP, WIPI2, URB1, KRTAP4-8, CIBAR1, FOXK2, ANKRD36BP2, WDR82, ZNF440,
PCM1, BABAM2, SPMIP2, PSMG1, GRIK4, LOC392196, LRRC74BNL, GALK2, LOC646938, CLASP1, NAA15, ZNF84, ANKRD36BP1, WDR19, XRCC5, SRSF6, MRE11, NKAPD1, N4BP1, CEP68, TPM1, DNAH6, CEBPE, FLJ12825, ATXN7L1,
PIAS2, CFAP44, DNAJB12, NEURL1B, KCNK4, AGO4, PMS2P10, KPNA3, NBN, FKBP1A, QTRT1, USP11, PCDHGB1, LGI1, L3MBTL3, EFCAB5, WDR44, RNASEH1, PALM2AKAP2, CRLS1, NFIB, KIF24, ZNF492, EFCC1, ANKRD17,
ZNF613, PPP1R1A, CNTNAP1, GRIN2B, TMEM232, CFAP69, ZNF280A, TAS2R13, CX3CL1, UBXN10, SLC2A3, MEX3C, MYSM1, PCDHGA3, UBR2, LYPD6B, ZNF23, JAKMIP2, SNAPC4, IPO5, MARCHF4, PBX2, QTMAN, LOC392145, PCDHB10,
TFF2, ISG20L2, KDM5A, BDP1, RPGRIP1L, TRIM69, TOP1P1, USP4, HCFC2, MINPP1, NOP2, SIDT2, WDR1, ANKRD45, ERCC6L2, CHGB, ANKRD18DP, TBC1D24, STK35, CORO6, ZNF140, ZNF141, TDG, TXLNB, ARPC2,
NUP88, SLC25A23, DUSP9, PCDHB4, INSIG2, PPAT, IFT172, SMG1P5, CDH8, FZR1, ASTN1, DUSP5P1, JAKMIP3, JAKMIP1, TLL1, DGKI, SUMO4, SPICE1, STXBP6, ANKRD13B, NEDD4L, FAM135A, TYW2, ARMC2, KDM1B,
RBM24, NBPF8, RPL23AP64, ATP2C2, TSGA13, METTL26, DNAH9, ZNF786, B3GAT1-DT, FIGN, ADGRG2, RUFY1, CCND3, CENPO, FBXO38, NCOA1, RAB36, IFNGR2, NCBP2, SMIM11, WASF1, GRHL1, EXOSC2, TCEAL2, TMEM70,
IFT122, LMO7, RCC2, ARMH1, SLC7A14, ITGA9, DIXDC1, BICD2, GRIK5, SLC17A7, FNDC3A, IFT140, PES1, SMURF2, THSD7B, C19orf44, NPY2R, LINC00632, KIF22, ZBTB9, THAP9, TRAIP, RBM45, RIPOR1, RFT1,
MTCL3, ULK4, CDC40, FGFR1OP2, GABRA5, PTPN1, ZNF66, AEBP2, TAOK1, NPY5R, NRP1, FOXJ3, CNIH3, PVT1, SLC3A1, SLC25A30, SRRM2, BBS5, YWHAZ, TAS2R19, ZNF326, DMXL2, ZFYVE27, USP10, SH3RF3,
FOSL2, MAPRE3, PAPOLG, ARL6, TFDP1, TMEM74, FAM161A, GOPC, PVR, MAP4K3, ICAM5, ZRANB3, OR8S1, SLC38A7, ZNF680, CCDC32, TAS2R45, UBN1, MMP17, CDC42EP3, HOOK1, MIX23, ZNF37A, LOC649330, PLAA,
CCDC6, SCPEP1, MAML2, PCDHB14, AFF1, SMYD5, MAMLD1, UTP20, HIC2, C4orf50, BCAS4, PROSER3, DIP2C, PCDHGA12, ZNF318, CD5, CC2D2A, FAM95B1, CRPPA, CEP295, OR2V2, CFAP92, TBC1D3, RSPH10B, CDH2,
PHF20L1, LOC199882, TRIM17, CYP2D7, SAMD13, NCKAP1, INPP4B, LOC441666, DLGAP2, TTC8, CHST12, FBXO21, ZKSCAN4, AMD1, FBXO3, ACTN1, PDCD6IPP2, MINK1, PCSK7, PTPN14, GNAQ, CCDC157, WIPF3, IGF2BP3, EXD2,
ARHGEF3, LASP1, ZNF460, PPFIBP1, TGOLN2, ANAPC1P1, DGKB, DNAH12, EPN2, BBS12, RHPN1, KCTD13, LPCAT1, ZFAT, MDH1B, FAM204A, CHST15, GEMIN5, P3H1, ZNF658, LOC100147773, RASA3, DTX3, KIAA0586, CERS1,
CCAR2, PCSK2, ENO4, ZNF264, GNL3L, SMG1P7, DCC, LAIR2, ZNF546, NELFA, TLK2, SEH1L, C8orf34, VHL, ZNF532, DNAAF11, PCDHGC5, LOC284926, ZNF837, CCDC181, ZNRF1, CDC42BPA, PPP1R12A, CDH3, NBPF10,
WDR26, STXBP1, GRK3, HPCAL4, CFAP74, RIMKLB, NOCT, TRIM71, PCSK5, TNKS2, TAFA2, SECISBP2, TECPR2, LEPR, MRGBP, ANKMY2, TMEM177, TEF, IL34, DUSP19, ODF2L, ZNF649, DGKG, YJEFN3, BCL9,
WFDC21P, SBF2, PTPRS, CAMLG, LETM1, FOXD4L4, TMEM108, GPR173, YTHDF3, ABI1, DPP6, BEX4, NLGN3, INTU, HERC4, MKNK1, SHISA6, PATE2, BCL10, DNAL4, NOTCH2NLA, OR2T1, ZNF189, RBM15B, TMEM131,
TSC22D1, LIG3, KCNK2, SNTG1, C1orf52, GPRASP3, DCTN5, SUDS3, OLA1, EHD1, TMEM120B, ZC3H7A, RFC5, PI15, ZNF135, PRKCG, FAM151B, RFPL3S, TCF7, NRXN1, VWA5B2, NOL8, ZNF436, DDX49, ZNF69,
PRDM8, ZNF605, FAM25A, ZSCAN30, PNMA8A, USP12, LINC00324, SLC1A1, HBS1L, ZKSCAN3, FNDC3B, ACTR3B, NSD3, LY96, TOMM20, RNPC3, KCTD12, PKP2, NPHP1, TMEM231, LRRIQ1, FASTKD3, ZNF382, TOP1P2, SREK1,
RBP2, RASGRP1, ARHGAP1, ADAMTS14, KLHL9, CNTN1, DNAJC16, ZFHX2, VTI1A, FAM27E5, E2F5, LTO1, LIPT1, GRIN1, GPATCH2, ZNF106, CHMP1A, GPC1, CFP, ADAM32, CRSP8P, LYST, NOL4, USP14, MED26,
TMEM234, DOCK4, LRRC55, LOC100294362, UBAP2L, DHX57, SPATA33, CEACAM22P, GARIN1A, WASL, MAP3K20, ZNF473CR, UBXN6, UBE2O, MAD2L1, ZNF257, CORO1C, CHCHD6, TCTN1, PABPN1, RABGAP1, ZNF107, AHDC1, ARFGEF1, RAB12,
DKK3, NSUN2, WDR35, SLC38A6, KLHL36, LOC100287869, GALNT3, GMIP, ANKRD33B, SCN8A, DDX24, REEP5, KCTD16, FGF13, FAM241A, FBXW11, SMG1P2, TMEM67, UTP23, APLF, LY6E, ZNF287, NBL1, USP25, ULBP2,
CASP6, WDPCP, ZNRF2P1, ZNF180, TRPC5, TRAPPC5, COL19A1, PCLO, AKAP13, TSPAN16, VPS35L, OVCH1, ADAMTS19, SYT16, CHD6, CYP21A2, BCR, ZC3H13, LOC100240734, LINC00654, PBX1, CATSPERZ, SMARCA1, MMD2, DPM1,
PANK1, SULT1A2, GPD2, SLC7A6, MRPS27, CACNG8, IFT20, ZC3H3, ANGEL1, MFSD12, TAF9B, RBMY1A3P, CPLX2, CLDN18, MTFR1L, TMEM169, M6PR, LSAMP, SAMD12, ALPK1, RICTOR, CD36, GDAP1, FLACC1, UBN2,
ZNF704, RTP5, NAA30, RHBDD2, ESYT3, PSG3, LOC730110, FOXK1, TTLL13, C16orf90, TRIAP1, FAM78B, MFHAS1, ZNF778, PIGG, RARRES1, CRMP1, IGSF23, BMP8A, PSTK, C1QBP, ZFP69B, RCVRN, IPO8, DOK2,
ARHGAP6, CIP2A, PCDHGA4, ZSCAN31, LOC643630, AASDHPPT, TIPE3, DUSP22, LINC01565, LCOR, ZNF221, ZNF333, INPP5E, SLC24A3, GVINP1, MBLAC2, ZNF280C, EGR3, WNT8A, DNAH7, CTIF, KIF4A, PPARD, IP6K1, IFT70B,
USP6, THADA, CMTM4, DHX37, ABCC1, DDX5, CNIH2, SLC39A14, EXOC3, BASP1-AS1, DCLK2, TBC1D30, ARHGEF11, SEPHS1P1, LOC100289026, ZFPM2
